Organism: Saccharomyces cerevisiae S288C
Source: Gene Ontology annotations
Aspect: molecular function
Evidence codes: IBA biological aspect of ancestor; IDA direct assay; IEA electronic annotation

Genes annotated directly (1):
- YER010C: enables, IDA PMID:24359411; IEA; IBA

GO term: 4-hydroxy-4-methyl-2-oxoglutarate aldolase activity
Catalysis of the reactions: 4-hydroxy-4-methyl-2-oxoglutarate = 2 pyruvate, and 2-hydroxy-4-oxobutane-1,2,4-tricarboxylate = oxaloacetate + pyruvate.
Identifier: GO:0047443
Parent terms: is a oxo-acid-lyase activity
